positive regulation of protein deacetylation (GO:0090312)
Mus musculus, miEAA, GO Annotations indirect mature

microRNAs (16):
- mmu-miR-217-5p
- mmu-miR-204-5p
- mmu-miR-138-5p
- mmu-miR-125a-5p
- mmu-miR-34a-5p
- mmu-miR-29b-3p
- mmu-miR-7b-5p
- mmu-miR-146a-5p
- mmu-miR-22-3p
- mmu-miR-199a-5p
- mmu-miR-200a-3p
- mmu-miR-199b-3p
- mmu-miR-195a-5p
- mmu-miR-15a-5p
- mmu-miR-146b-5p
- mmu-miR-9-5p
